# negative regulation of vascular associated smooth muscle cell apoptotic process (GO:1905460)

Organism: Rattus norvegicus
Source: miEAA, GO Annotations indirect mature

microRNAs (3):
- rno-miR-1-3p
- rno-miR-206-3p
- rno-miR-320-3p
